phosphatidylinositol kinase activity
Candidozyma auris, Gene Ontology annotations

Catalysis of the reaction: ATP + a phosphatidylinositol = ADP + a phosphatidylinositol phosphate.

Identifier: GO:0052742
Synonyms: 1-phosphatidylinositol kinase activity
Parent terms: is a lipid kinase activity; is a phosphotransferase activity, alcohol group as acceptor
Child terms with annotated genes: 1-phosphatidylinositol-3-phosphate 4-kinase activity (1)
Aspect: molecular function
Evidence codes: IEA electronic annotation

Genes annotated directly (2):
- B9J08_002181: enables, IEA
- B9J08_002358: enables, IEA
